# mmu-miR-7229-5p

Organism: Mus musculus
Source: DIANA-TarBase v9

Targets supported by HITS-CLIP (10):
- Asxl1 (ASXL transcriptional regulator 1)
- Samtor (S-adenosylmethionine sensor upstream of mTORC1)
- Clec2d (C-type lectin domain family 2, member d)
- Epha4 (Eph receptor A4)
- Sh3pxd2a (SH3 and PX domains 2A)
- Id3 (inhibitor of DNA binding 3)
- Atxn1l (ataxin 1-like)
- Adora2b (adenosine A2b receptor)
- Raly (hnRNP-associated with lethal yellow)
- Angel2 (angel homolog 2)
